microRNA set: CTB-31O20.8
Species: Homo sapiens
Database: miEAA, NPInter mature

microRNAs (5):
hsa-miR-140-3p, hsa-miR-143-3p, hsa-miR-4770, hsa-miR-491-3p, hsa-miR-6088
